BIOCARTA_CARDIACEGF_PATHWAY
Rattus norvegicus, MSigDB C2, Enrichment Map gene sets

Note: members projected from human orthologs

Genes (18):
- Adam12 (ADAM metallopeptidase domain 12)
- Agt (angiotensinogen)
- Agtr2 (angiotensin II receptor, type 2)
- Edn1 (endothelin 1)
- Ednra (endothelin receptor type A)
- Ednrb (endothelin receptor type B)
- Egf (epidermal growth factor)
- Egfr (epidermal growth factor receptor)
- Fos (Fos proto-oncogene, AP-1 transcription factor subunit)
- Hras (HRas proto-oncogene, GTPase)
- Jun (Jun proto-oncogene, AP-1 transcription factor subunit)
- Myc (MYC proto-oncogene, bHLH transcription factor)
- Nfkb1 (nuclear factor kappa B subunit 1)
- Plcg1 (phospholipase C, gamma 1)
- Prkca (protein kinase C, alpha)
- Prkcb (protein kinase C, beta)
- Rela (RELA proto-oncogene, NF-kB subunit)
- Rhoa (ras homolog family member A)
